cyanamide hydratase activity
Bos taurus, Gene Ontology annotations

Catalysis of the reaction: urea = cyanamide + H2O.

Identifier: GO:0018820
Parent terms: is a hydro-lyase activity
Aspect: molecular function
Evidence codes: IEA electronic annotation; ISS sequence or structural similarity

Genes annotated directly (4):
- CA1 (carbonic anhydrase I): enables, IEA; ISS
- LOC100847874 (carbonic anhydrase 1-like): enables, IEA
- LOC784254 (carbonic anhydrase 1): enables, IEA
- CA2 (carbonic anhydrase 2): enables, IEA; ISS
